GO term: deadenylation-dependent decapping of nuclear-transcribed mRNA
Species: Candida albicans SC5314
Database: Gene Ontology annotations
Description: Cleavage of the 5'-cap of a nuclear mRNA triggered by shortening of the poly(A) tail to below a minimum functional length.
Identifier: GO:0000290
Synonyms: deadenylation-dependent decapping of nuclear mRNA; deadenylylation-dependent decapping
Parent terms: is a nuclear-transcribed mRNA catabolic process; is a mRNA methylguanosine-cap decapping; part of nuclear-transcribed mRNA catabolic process, deadenylation-dependent decay
Aspect: biological process
Evidence codes: IBA biological aspect of ancestor

Genes annotated directly: involved in, IBA (5):
- CAALFM_C105420WA (uncharacterized protein)
- CAALFM_C404870CA (uncharacterized protein)
- CAALFM_C701190WA (5'-(N(7)-methyl 5'-triphosphoguanosine)-(mRNA) diphosphatase)
- CAALFM_CR08930CA (uncharacterized protein)
- DCP2 (decapping enzyme complex catalytic subunit)
